# defense response to bacterium

Organism: Danio rerio
Source: Gene Ontology annotations
Aspect: biological process
Evidence codes: IBA biological aspect of ancestor; IDA direct assay; IEA electronic annotation; IGI genetic interaction; IMP mutant phenotype; ISS sequence or structural similarity

Reactions triggered in response to the presence of a bacterium that act to protect the cell or organism.

Genes annotated directly (41):
- myd88 (MYD88 innate immune signal transduction adaptor): acts upstream of or within, IMP PMID:27917158; IMP PMID:33559740
- ntrk1 (neurotrophic tyrosine kinase, receptor, type 1): acts upstream of or within, IMP PMID:25359976
- cfb (complement factor B): acts upstream of or within, IDA PMID:29572872
- caspb (caspase b): involved in, IDA PMID:30076291; IMP PMID:30076291
- cbln5: acts upstream of or within, IMP PMID:18514183
- shrprbck1r (sharpin and rbck1 related): involved in, ISS
- cxcr2 (C-X-C motif chemokine receptor 2): acts upstream of or within, IMP PMID:23475575
- il1b (interleukin 1, beta): acts upstream of or within, IDA PMID:19047404
- ifnphi1 (interferon phi 1): acts upstream of or within, IDA PMID:19265122
- asap1b (ArfGAP with SH3 domain, ankyrin repeat and PH domain 1b): acts upstream of or within, IMP PMID:33194781
- septin15 (septin 15): acts upstream of or within, IMP PMID:28650995; IMP PMID:36855298
- mpeg1.3 (macrophage expressed 1, tandem duplicate 3): involved in, IBA
- pglyrp6 (peptidoglycan recognition protein 6): acts upstream of or within, IDA PMID:17892854; IMP PMID:18495251
- c6.1 (complement component 6, duplicate 1): acts upstream of or within, IDA PMID:29572872
- septin6 (septin 6): acts upstream of or within, IMP PMID:36855298
- ifng1r (interferon gamma related): acts upstream of or within, IGI with ZFIN:ZDB-MRPHLNO-100415-12, ZFIN:ZDB-MRPHLNO-100415-13 PMID:19779068; IMP PMID:19779068
- c6.2 (complement C6, tandem duplicate 2): acts upstream of or within, IDA PMID:29572872
- asap1a (ArfGAP with SH3 domain, ankyrin repeat and PH domain 1a): acts upstream of or within, IMP PMID:33194781
- optn (optineurin): acts upstream of or within, IMP PMID:30818338
- gbp4 (guanylate binding protein 4): acts upstream of or within, IGI with pycard PMID:27363812; IGI with caspa PMID:27363812; IMP PMID:27363812
- npsn (nephrosin): acts upstream of or within, IMP PMID:28835569
- pycard (PYD and CARD domain containing): acts upstream of or within, IGI with gbp4 PMID:27363812
- chga (chromogranin A): involved in, IBA
- mtor (mechanistic target of rapamycin kinase): acts upstream of or within, IMP PMID:36103894
- mpeg1.2 (macrophage expressed 1, tandem duplicate 2): acts upstream of or within, IMP PMID:25247677
- map3k5 (mitogen-activated protein kinase kinase kinase 5): acts upstream of or within, IMP PMID:31314784
- c1ql4l (complement component 1, q subcomponent-like 4 like): acts upstream of or within, IMP PMID:18514183
- acod1 (aconitate decarboxylase 1): acts upstream of or within, IMP PMID:23931757
- septin7b (septin 7b): acts upstream of or within, IMP PMID:28650995
- cftr (CF transmembrane conductance regulator): acts upstream of or within, IMP PMID:20732993; IMP PMID:30759393
- tnfb (tumor necrosis factor b (TNF superfamily, member 2)): acts upstream of or within, IDA PMID:29572872
- marco (macrophage receptor with collagenous structure): acts upstream of or within, IMP PMID:25086293
- aep1 (aerolysin-like protein): acts upstream of or within, IDA PMID:29317232
- mpx (myeloid-specific peroxidase): involved in, IBA
- c3a.3 (complement C3a, tandem duplicate 3): acts upstream of or within, IDA PMID:29572872
- il10 (interleukin 10): acts upstream of or within, IDA PMID:29572872; IMP PMID:29985419
- c9 (complement C9): acts upstream of or within, IDA PMID:29572872
- nod1 (nucleotide-binding oligomerization domain containing 1): acts upstream of or within, IMP PMID:21729873 | involved in, IBA
- rnf213a (ring finger protein 213a): involved in, ISS
- il11a (interleukin 11a): acts upstream of or within, IDA PMID:29572872
- zranb2 (zinc finger, RAN-binding domain containing 2): acts upstream of or within, IDA PMID:26740623

Genes annotated directly: involved in, IEA (5):
duox nkl.1 nkl.3 rab14l si:dkey-22f5.9

Further genes annotated to more specific terms (21):
meltf tlr4bb tmsb tlr4al wfdc2 zgc:153759 znf365 tlr4ba hamp tlr9 spi1b ppp1r11 lygl2 si:ch211-180a12.2 ly97.2 bpifcl tfa hist2h2l rnasel3 tlr21 cd59a

Identifier: GO:0042742
Synonyms: defence response to bacteria; defence response to bacterium; defense response to bacteria
Parent terms: is a defense response; is a response to bacterium
Child terms with annotated genes: antibacterial humoral response (8); defense response to Gram-negative bacterium (11); defense response to Gram-positive bacterium (8); neutrophil-mediated killing of bacterium (1); antibacterial innate immune response (2)
